# pitx1

Organism: Homo sapiens
Source: Harmonizome dataset GeneRIF Biological Term Annotations
Set type: biological term
Association: gene-biological term associations from literature-supported statements describing functions of genes
Measurement: association by literature curation

paired-like homeodomain 1. This gene encodes a member of the RIEG/PITX homeobox family, which is in the bicoid class of homeodomain proteins. Members of this family are involved in organ development and left-right asymmetry. This protein acts as a transcriptional regulator involved in basal and hormone-regulated activity of prolactin. [provided by RefSeq, Jul 2008] (NCBI Entrez Gene Database, 5307)

Genes (15):
PITX1, CDX2, DSC1, PITX2, DSC3, TERT, TRAPPC2, ENO1, ISL1, LHX3, DUX4L1, NR5A1, DSC2, ABL1, ESR1
